Organism: Caenorhabditis elegans
Source: WormEnrichr library Anatomic Associations WormBase 2018
Set type: genes associated with an anatomical structure

Genes (19):
ceh-16, ceh-43, cnd-1, egl-18, elt-6, inx-3, mes-3, mrg-1, nhr-2, plp-1, ref-1, scc-1, sdz-33, sdz-36, sdz-4, sun-1, tbx-8, tbx-9, unc-40

Gene set: ABarpa(WBbt:0006008)
